Organism: Rattus norvegicus
Source: miEAA, miRWalk GO mature

microRNAs (4):
rno-miR-1-3p, rno-miR-214-3p, rno-miR-34a-5p, rno-miR-494-3p

microRNA set: GO0060045 positive regulation of cardiac muscle cell proliferation
